# ganciclovir

Organism: Homo sapiens
Source: DSigDB
Evidence: approved drug, PubChem bioassay activity

Targets (1):
- TDP1 (tyrosyl-DNA phosphodiesterase 1): Potency 1.0137 uM; Potency 1.2995 uM; Potency 1.6067 uM; Potency 2.5929 uM
